Gene set: Ventricular Tachycardia, Polymorphic
Species: Homo sapiens
Database: Harmonizome dataset DisGeNET Gene-Disease Associations
Link: https://www.disgenet.org/browser/0/1/0/C0344432
Set type: disease
Association: gene-disease associations curated from genetic association studies
Measurement: genetic association by data aggregation from genome-wide association and other genetic association studies

Genes (10):
- CASQ2 (calsequestrin 2)
- HCN4 (hyperpolarization activated cyclic nucleotide gated potassium channel 4)
- IL6 (interleukin 6)
- KCNE5 (potassium voltage-gated channel subfamily E regulatory subunit 5)
- KCNH2 (potassium voltage-gated channel subfamily H member 2)
- KCNJ2 (potassium inwardly rectifying channel subfamily J member 2)
- KCNQ1 (potassium voltage-gated channel subfamily Q member 1)
- RYR2 (ryanodine receptor 2)
- SCN5A (sodium voltage-gated channel alpha subunit 5)
- TRDN (triadin)
